Organism: Rattus norvegicus
Source: Rat Genome Database disease ontology annotations
Evidence codes: ISO sequence orthology

Genes annotated directly (3):
- Srp72 (signal recognition particle 72): ISO from CTD
- Ercc6l2 (ERCC excision repair 6 like 2): ISO from CTD
- Dnajc21 (DnaJ heat shock protein family (Hsp40) member C21): ISO from CTD; ISO from ClinVar PMID:27346687

Further genes annotated to more specific terms (11):
- Dut (deoxyuridine triphosphatase)
- Efl1 (elongation factor like GTPase 1)
- Gck (glucokinase)
- Mdm4 (MDM4 regulator of p53)
- Mysm1 (myb-like, SWIRM and MPN domains 1)
- Sbds (Sbds, ribosome maturation factor)
- Serpini2 (serpin family I member 2)
- Srp19 (signal recognition particle 19)
- Srp54a (signal recognition particle 54A)
- Tp53 (tumor protein p53)
- Wac (WW domain containing adaptor with coiled-coil)

Disease: Congenital Bone Marrow Failure Syndromes
Inherited syndromes characterized by deficiency or absence of various blood cells due to mutations that affect HEMATOPOIETIC STEM CELLS development and proliferation. (MESH)
Identifier: DOID:9004906
Synonyms: CBMFS; IBMFS; Inherited BMF Syndromes; inherited bone marrow failure syndrome; Inherited Bone Marrow Failure Syndromes
Parent terms: is a syndrome; is a Bone Marrow Failure Disorders
Child terms with annotated genes: Shwachman-Diamond syndrome (7); Bone Marrow Failure Syndrome 1 (1); Bone Marrow Failure Syndrome 5 (1); Bone Marrow Failure Syndrome 6 (1); Bone Marrow Failure Syndrome 3 (1); Bone Marrow Failure Syndrome 4 (1); Bone Marrow Failure Syndrome 2 (2); Bone Marrow Failure and Diabetes Mellitus Syndrome (1)
